Organism: Mus musculus
Source: Gene Ontology annotations
Aspect: biological process
Evidence codes: IEA electronic annotation; ISO sequence orthology

Genes annotated directly (3):
- Lrrc15 (leucine rich repeat containing 15): acts upstream of or within, ISO
- Ace2 (angiotensin converting enzyme 2): involved in, IEA; ISO
- Tmprss2 (transmembrane protease, serine 2): involved in, IEA; ISO

GO term: entry receptor-mediated virion attachment to host cell
The process by which a virion attaches to a host cell by binding to a receptor on the host cell surface that mediates/triggers viral entry by endocytosis/pinocytosis or by inducing fusion/penetration.
Identifier: GO:0098670
Synonyms: viral attachment to host entry receptor
Parent terms: is a receptor-mediated virion attachment to host cell
